Organism: Mus musculus
Source: TargetScan Mouse
Method: predicted from conserved seed matches in 3' UTRs; 8mer sites are usually the strongest, then 7mer-m8 and 7mer-A1

Predicted targets whose best site is 7mer-1a (67):
Btaf1, Ipo9, Cnih4, Ccdc97, Srpk1, Kctd17, Zfp704, Tomm6, Rsbn1l, Adamts3, Tceal8, Avl9, Pcdh1, Ubfd1, Ahcyl2, Fam222b, Rsc1a1, Syt2, Tial1, Pde4b, Cnnm1, Hmox2, Ext1, Phlpp2, Bcl2l2,
Sf1, Bmp2k, Tmem135, Pgf, Smad2, Appl2, Lox, Klhl3, Crtc2, Pdgfc, Hdhd2, Baiap2l1, Trabd2b, Golt1b, Cyb5b, Ddi2, Septin7, Rce1, Ephb3, Phldb1, Lix1l, Erp44, Setd7, Cntnap2, Hnrnpa1,
Aldh1a1, Rap1a, Fbrs, Slc16a10, Col22a1, Brpf3, Stxbp5l, Dclre1b, Ints3, Clcn5, Pea15a, Eloa, Tnfrsf19, Naa15, Exoc5, Plch2, Gm5464

Predicted targets whose best site is 7mer-m8 (218):
5031439G07Rik, Aar2, Aars1, Abcf2, Abcg8, Abhd4, Ace3, Adgrl1, Adora1, Agap2, Agfg1, Ago2, Alkbh5, Amigo1, Ankrd52, Ap1s1, Aph1a, Arhgap4, Arhgdia, Arih2, Ascc2, Atf6b, Atg2a, Atp6v1g1, B3gat1,
B4galnt1, Bmf, Bnipl, Btg1, Cadm3, Ccdc71l, Ccnt2, Cd72, Cdc23, Cdh11, Cdv3, Celf1, Cenpb, Chst7, Cnih3, Cnot1, Cplx2, Crim1, Csnk1g1, Ctns, Cul1, Cyb561d1, Dcaf7, Ddx39a, Dhx40,
Dll4, Dnajb9, Dop1a, Dph1, Dpysl2, Efhd2, Efnb1, Elavl3, Elovl7, Ephb2, Esrrb, Exoc3l2, Faim2, Fam219a, Fbln5, Fbxo41, Fezf2, Fgf11, Fhip1b, Fhip2b, Fubp1, Gdf6, Gm15557, Gm5084, Gpatch2l,
Gpr107, Gpr17, Gps1, Grik3, Gskip, Hapstr1, Hectd1, Hmgcr, Hnrnpa2b1, Hook3, Hycc2, Igdcc4, Igf2bp2, Igfbp5, Insyn2a, Ip6k1, Iqck, Kctd4, Kdf1, Kif5c, Klhdc7a, Lbh, Ldb1, Lix1, Llgl2,
Loxl4, Lrrc10b, Lrrc14, Lrrc75a, Mapre3, Mdga2, Med13, Meis1, Mlec, Mmp14, Mmp24, Mnt, Morc4, Mrpl3, Msi2, Msrb1, Mtf1, Mtif3, Naa40, Nags, Nap1l4, Nav1, Ncaph2, Ncoa5, Ndst1,
Neu3, Nfix, Nfkb2, Nova2, Nudt2, Odf1, Oprl1, Otud5, P2ry2, Pclo, Pcsk7, Pde10a, Phactr1, Phc2, Phf24, Pkd1, Plbd2, Plec, Plppr2, Pomt2, Ppme1, Ppp3r1, Ppp4r2, Preb, Prokr1,
Prr11, Psd4, Ptprd, Qrfp, R3hdm1, Rasgef1a, Rbbp4, Rbfox3, Rfx5, Rgs3, Rnf114, Rsbn1, Rskr, Rtn4rl1, Runx1t1, Samtor, Scamp5, Scube3, Sema3b, Senp5, Sh3rf2, Shpk, Slc24a2, Slc26a1, Slc43a2,
Slc4a8, Smad3, Smad4, Smc3, Smurf1, Smyd5, Snn, Snx22, Sox12, Spns3, Spr, Sptbn2, Src, Srgap2, Stk10, Susd6, Suv39h2, Syt7, Tada3, Tbx21, Tcp11, Thrb, Tln1, Tmem115, Tmem150a,
Tmem167, Tmem245, Tmem53, Tpm2, Trp53inp2, Txlna, Ubap2, Ucp2, Usb1, Vta1, Wdfy1, Wdr55, Wdr64, Zcchc17, Zfp219, Zfp276, Zfp91, Znrf2

Predicted targets whose best site is 8mer (211):
Vat1, Atf7, Phf21a, Hip1r, Slco2b1, Lemd2, Prkaca, Htr6, Rasgrp4, Zbtb3, Prx, Kcnd3, Arhgap21, Samd1, Cttnbp2nl, Ssh1, Cep72, Pcsk5, Sez6, Ccdc149, Gins1, Lhx1, Kirrel1, Drp2, Slc25a51,
Sort1, Rorb, Cenpo, Cers4, Cry2, Ppara, Tgfb2, Klhl25, Wnt4, Dennd6a, Dnal1, Frmpd4, Tbc1d22a, Ccdc17, Pik3cb, Cd34, Unkl, Zfp446, Glb1l, Padi2, Cish, Purb, Sap30l, Eif5a2, Cdcp1,
Cplx4, Kmt2d, Nup214, Fam168a, Tbc1d2b, Plxna2, Gtpbp1, Ptges, Prdm11, Rpgrip1l, D430019H16Rik, Mrpl30, Ndor1, Ngp, Rgl1, Samd10, Rhoj, Atg16l2, Cd300lg, Wasf3, Mmd2, Adcy6, Clock, Cdip1, Nub1,
Gm28635, Rprd1a, Tti1, Ints13, Tnnc1, Fbxl20, Pan3, Phactr4, 4930571K23Rik, Hcn1, Ccdc38, Jph1, Zfp764l1, Tbc1d16, Adar, Mthfr, Ago1, Scn2b, Ube2ql1, Cacna1c, Cd5, Ctnnd1, Arhgef16, Mink1, Foxj2,
Nrg2, Jam3, Marchf9, Sp7, Poldip3, Tns4, Josd1, Dnah11, Iglon5, Kctd15, M6pr, Zfp106, Xpnpep3, Rora, Mmut, Eif5, Xcr1, Paqr4, Mpp3, Rgma, Bace2, R3hdm4, Adcy5, Rassf8, Nkd2,
Srrm4, Ephx1, Tspan11, Maff, Reps2, Stat1, Ggcx, Atp8a2, Malsu1, Ttc22, Tlk2, Zfp467, Zfyve26, Evi5l, Ccdc185, Ift57, Ubxn10, Lpar4, Cfap57, Ifih1, Il1r1, Mpg, Skp1, Dpysl4, Nxn,
Ubald1, Lzts1, Adgrb1, Rhoa, Gm17349, Mecp2, Gpn2, Fbxo33, BC024139, Sh2d2a, Yrdc, Zfand3, Ufl1, Pno1, Nup160, Sh3pxd2a, Ptcd1, Myh9, Kank4, Rab11b, Flrt1, Dcps, Bag4, Ric3, Gucy1a2,
Gpr119, Eif4a2, Atp1b4, Tmem178b, Zyx, Ca10, Fam163b, Pou3f3, Pde5a, Tcp1, Ap1g1, Nt5c1a, Mtss2, Spata13, Hspb6, Casz1, Abhd15, Dars2, Tbl1x, Hnf4a, Mical3, Dynll2, Tmem266, Zfp202, Slc2a6,
Stk24, Zmiz1, Col6a5, Myo10, Ern1, Txnip, Dpf3, Spp1, Ark2c, Rad23a, Zfp618

microRNA family: miR-3064-5p/3085-3p
